# CATIFA Syndrome

Organism: Rattus norvegicus
Source: Rat Genome Database disease ontology annotations
Evidence codes: ISO sequence orthology

A disease characterized by global developmental delay, impaired intellectual development, and ADHD. Patients show an elongated face with long philtrum, small ears, ocular anomalies, orofacial cleft and misaligned teeth.

Genes annotated directly (1):
- Ric1 (RIC1 partner of RAB6A GEF complex): ISO from OMIM; ISO from ClinVar PMID:25741868

Identifier: DOID:9005601
Synonyms: CATIFA; cleft lip, cataract, tooth abnormality, impaired intellectual development, facial dysmorphism, and attention-deficit hyperactivity disorder; RIC1-RELATED CONDITION
Parent terms: is a orofacial cleft; is a intellectual disability; is a attention deficit hyperactivity disorder; is a Multiple Abnormalities
